Organism: Xenopus tropicalis
Source: Gene Ontology annotations
Aspect: biological process
Evidence codes: IBA biological aspect of ancestor; IEA electronic annotation

Genes annotated directly (2):
- hmgcs1 (3-hydroxy-3-methylglutaryl-CoA synthase 1): acts upstream of or within, IEA | involved in, IBA
- acot12 (acyl-CoA thioesterase 12): involved in, IBA

Further genes annotated to more specific terms (12):
- pdha1 (pyruvate dehydrogenase E1 alpha 1 subunit)
- mvk (mevalonate kinase)
- pdhb (pyruvate dehydrogenase E1 beta subunit)
- acss2.2 (acyl-CoA synthetase short-chain family member 2, gene 2)
- mlycd (malonyl-CoA decarboxylase)
- mvd (mevalonate diphosphate decarboxylase)
- pmvk (phosphomevalonate kinase)
- acly (ATP citrate lyase)
- dlat (dihydrolipoamide S-acetyltransferase)
- pdhx (pyruvate dehydrogenase complex component X)
- acss1 (acyl-CoA synthetase short chain family member 1)
- acss2 (acyl-CoA synthetase short chain family member 2, gene 1)

GO term: acetyl-CoA metabolic process
The chemical reactions and pathways involving acetyl-CoA, a derivative of coenzyme A in which the sulfhydryl group is acetylated; it is a metabolite derived from several pathways (e.g. glycolysis, fatty acid oxidation, amino-acid catabolism) and is further metabolized by the tricarboxylic acid cycle. It is a key intermediate in lipid and terpenoid biosynthesis.
Identifier: GO:0006084
Synonyms: acetyl coenzyme A metabolic process; acetyl coenzyme A metabolism; acetyl-CoA metabolism
Parent terms: is a acyl-CoA metabolic process
Child terms with annotated genes: acetyl-CoA biosynthetic process (9); isopentenyl diphosphate biosynthetic process, mevalonate pathway (3)
